Burns
Mus musculus, Rat Genome Database disease ontology annotations

Injuries to tissues caused by contact with heat, steam, chemicals (BURNS, CHEMICAL), electricity (BURNS, ELECTRIC), or the like.

Identifier: DOID:9007730
Synonyms: Burn
Parent terms: is a Wounds and Injuries
Child terms with annotated genes: Eye Burns (3); Inhalation Burns (3); Sunburn (6); Chemical Burns (6); Electric Burns (5)
Evidence codes: IDA direct assay; IEP expression pattern; IMP mutant phenotype; ISO sequence orthology

Genes annotated directly (78):
- Igfbp3 (insulin-like growth factor binding protein 3): ISO PMID:10827012
- Rapgef3 (Rap guanine nucleotide exchange factor (GEF) 3): treatment, ISO PMID:24973766
- Dll4 (delta like canonical Notch ligand 4): treatment, ISO PMID:28319529
- Fgfr1 (fibroblast growth factor receptor 1): ISO PMID:9204964
- Mstn (myostatin): ISO PMID:11481237
- Gsta4 (glutathione S-transferase, alpha 4): IEP PMID:22038048; ISO PMID:22038048
- Alb (albumin): disease progression, ISO PMID:23917657
- Hmgb1 (high mobility group box 1): treatment, ISO PMID:20723408
- Igfbp1 (insulin-like growth factor binding protein 1): ISO PMID:10827012
- mt-Cytb (cytochrome b, mitochondrial): IDA PMID:3779466
- Vdac2 (voltage-dependent anion channel 2): ISO PMID:23863682
- Igf1 (insulin-like growth factor 1): ISO PMID:10827012
- Igfbp7 (insulin-like growth factor binding protein 7): ISO PMID:11742840
- Bax (BCL2-associated X protein): treatment, ISO PMID:22153006
- Fyn (Fyn proto-oncogene, Src family tyrosine kinase): ISO PMID:12353920
- Ncf2 (neutrophil cytosolic factor 2): ISO PMID:9329126
- Lbp (lipopolysaccharide binding protein): ISO PMID:12435950
- Hif1a (hypoxia inducible factor 1, alpha subunit): ISO PMID:19439119
- Cxcl1 (C-X-C motif chemokine ligand 1): ISO PMID:18391855
- Rps6kb1 (ribosomal protein S6 kinase B1): ISO PMID:14695116
- Tac1 (tachykinin 1): IEP PMID:19797759
- Slc6a4 (solute carrier family 6 (neurotransmitter transporter, serotonin), member 4): ISO PMID:17711618
- Cxcl3 (C-X-C motif chemokine ligand 3): ISO PMID:18391855
- Itgam (integrin alpha M): treatment, ISO PMID:7568496
- Ccnd1 (cyclin D1): ISO PMID:17996899
- F3 (coagulation factor III, tissue factor): treatment, ISO PMID:31383607
- Pde4b (phosphodiesterase 4B, cAMP specific): ISO PMID:29693432
- Mmp9 (matrix metallopeptidase 9): ISO PMID:17156757
- Il6 (interleukin 6): ISO from CTD PMID:10431976
- Bcl2 (B cell leukemia/lymphoma 2): treatment, ISO PMID:22153006
- Gsk3b (glycogen synthase kinase 3 beta): ISO PMID:17686886
- Il1a (interleukin 1 alpha): ISO from CTD PMID:10431976
- Casp3 (caspase 3): treatment, ISO PMID:22153006
- Tnfrsf10b (tumor necrosis factor receptor superfamily, member 10b): ISO PMID:18019056
- Socs3 (suppressor of cytokine signaling 3): ISO PMID:12392283
- Ngf (nerve growth factor): ISO PMID:12133564
- Nr3c1 (nuclear receptor subfamily 3, group C, member 1): ISO PMID:11990926 | treatment, ISO PMID:19216853
- Mmp7 (matrix metallopeptidase 7): ISO PMID:15182445
- Oxt (oxytocin): ISO PMID:17826914
- Mtor (mechanistic target of rapamycin kinase): ISO PMID:20594757
- Pla2g4a (phospholipase A2, group IVA (cytosolic, calcium-dependent)): ISO PMID:17483741
- Mpo (myeloperoxidase): ISO from CTD PMID:11996850; ISO PMID:22356815
- Pdcd1 (programmed cell death 1): treatment, IEP PMID:29345058; IMP PMID:29345058
- Map1lc3a (microtubule-associated protein 1 light chain 3 alpha): ISO PMID:24730400
- Cd86 (CD86 antigen): ISO PMID:20233162
- Cpb2 (carboxypeptidase B2): ISO PMID:15497025
- Cldn1 (claudin 1): ISO PMID:22001439
- Mif (macrophage migration inhibitory factor (glycosylation-inhibiting factor)): ISO PMID:14625478
- Ccnc (cyclin C): ISO PMID:16271231
- Tfpi (tissue factor pathway inhibitor): ISO PMID:15497025
- Becn1 (beclin 1, autophagy related): ISO PMID:24730400
- A2m (alpha-2-macroglobulin): ISO PMID:14960360
- Fga (fibrinogen alpha chain): ISO PMID:20664819
- Cd14 (CD14 antigen): ISO PMID:11829837; ISO PMID:12435950
- Oxct1 (3-oxoacid CoA transferase 1): ISO PMID:15449568
- Nos2 (nitric oxide synthase 2, inducible): ISO from CTD PMID:15650120
- Ocln (occludin): ISO PMID:22001439
- Bad (BCL2-associated agonist of cell death): ISO PMID:15625305
- Il18 (interleukin 18): IEP PMID:19197224
- Rapgef4 (Rap guanine nucleotide exchange factor (GEF) 4): treatment, ISO PMID:24973766
- Il1b (interleukin 1 beta): ISO from CTD PMID:18277951
- Eef1a1 (eukaryotic translation elongation factor 1 alpha 1): ISO PMID:23041468
- Grk2 (G protein-coupled receptor kinase 2): ISO PMID:29232706
- Il10 (interleukin 10): ISO from CTD PMID:18277951 | treatment, ISO PMID:22341647
- Serping1 (serine (or cysteine) peptidase inhibitor, clade G, member 1): treatment, ISO PMID:22447201
- Tacr1 (tachykinin receptor 1): IEP PMID:18523300
- Tnf (tumor necrosis factor): ISO from CTD PMID:18277951 | treatment, ISO PMID:26152211
- Cxcl2 (C-X-C motif chemokine ligand 2): ISO PMID:18391855
- Ucn (urocortin): ISO PMID:16125201
- Pklr (pyruvate kinase liver and red blood cell): ISO PMID:12417155
- Igf1r (insulin-like growth factor I receptor): ISO PMID:25186839
- Plat (plasminogen activator, tissue): ISO PMID:11525850
- Pomc (pro-opiomelanocortin-alpha): ISO from CTD PMID:2968671
- Crp (C-reactive protein, pentraxin-related): ISO PMID:20664819
- Tlr2 (toll-like receptor 2): IEP PMID:22634720
- Ptgs2 (prostaglandin-endoperoxide synthase 2): ISO from CTD PMID:15650120
- Igfals (insulin-like growth factor binding protein, acid labile subunit): ISO PMID:10827012
- Prkcd (protein kinase C, delta): ISO PMID:16990486

Further genes annotated to more specific terms (17):
Xpc Pf4 F7 Eln Fgfr2 Il1r1 Nfe2l2 Ercc2 Vdr Pparg a Ppbp Mbl2 Alox12 Hsf1 Sell Irf5
